regulation of osteoblast differentiation
Sus scrofa, Gene Ontology annotations

Any process that modulates the frequency, rate or extent of osteoblast differentiation.

Identifier: GO:0045667
Parent terms: is a regulation of cell differentiation
Regulates: regulates osteoblast differentiation
Child terms with annotated genes: negative regulation of osteoblast differentiation (21); positive regulation of osteoblast differentiation (35)
Aspect: biological process
Evidence codes: IBA biological aspect of ancestor; IEA electronic annotation

Genes annotated directly (5):
- ATF4 (activating transcription factor 4): involved in, IEA
- HEMGN (hemogen): involved in, IBA
- NELL1 (neural EGFL like 1): involved in, IBA; IEA
- SNAI2 (snail family transcriptional repressor 2): involved in, IEA
- UCMA (upper zone of growth plate and cartilage matrix associated): involved in, IEA

Further genes annotated to more specific terms (54):
BMPR1B CCN1 OXTR SOX9 CDK6 FBXO5 LRP5 CITED1 PRMT3 LIMD1 TNFAIP6 VEGFC NOCT SEMA4D WWTR1 SOX11 TMEM53 DDR2 SCUBE3 I3L7W9 GREM1 BMP6 WNT3 IL6ST BMP7
CCN4 TNF ZHX3 CHRD TP63 LRP3 SMAD6 TWIST2 FERMT2 RIOX1 GDF10 FGF23 YAP1 TWIST1 ATRAID CNR2 NOTCH1 CTNNBIP1 MEF2C ACVR2A SKI SUCO SMAD5 RUNX2 FZD1
LTF ERFE DNAI3 FBN2
